Placenta growth factor (PlGF)
Therapeutic Target Database, successful target

Gene: PGF
Synonyms: SHGC-10760; PlGF-2; PLGF; PGFL; D12S1900
Class: Growth factor
Function: It binds to the receptor FLT1/VEGFR-1. Isoform PlGF-2 binds NRP1/neuropilin-1 and NRP2/neuropilin-2 in a heparin-dependent manner. Also promotes cell tumor growth. Growth factor active in angiogenesis and endothelial cell growth, stimulating their proliferation and migration.

Drugs by highest clinical status
Approved: Aflibercept (modulator)
Phase 2: RO-5323441 (inhibitor); TB-403 (inhibitor)
Phase 1: R7334; SFLT-01 (modulator)
Investigative: 2-Methyl-2,4-Pentanediol (inhibitor)
